Structure: frontal bone
Species: Mus musculus
Database: Alliance of Genome Resources curated wild-type expression
Identifier: EMAPA:19016
Parent terms: is a head bone; part of vault of skull
Aspect: anatomical structure

Genes expressed here (47):
- Bcl11b (B cell leukemia/lymphoma 11B): (TS24, immunohistochemistry) PMID:25511173; (TS26, immunohistochemistry) PMID:25511173
- Bglap (bone gamma carboxyglutamate protein): (TS25, RNA in situ) PMID:15990875; (TS24, RNA in situ) PMID:19489959; 2 more
- Bglap2 (bone gamma-carboxyglutamate protein 2): (TS26, RNA in situ) PMID:12434152; (TS25, RNA in situ) PMID:15990875
- Bmp4 (bone morphogenetic protein 4): (TS25, RNA in situ) PMID:10467942
- Ceacam1 (CEA cell adhesion molecule 1): (TS26, RNA in situ) PMID:2133556
- Col1a1 (collagen, type I, alpha 1): (TS26, RNA in situ) PMID:12434152
- Dlx5 (distal-less homeobox 5): (TS26, RNA in situ) PMID:10433912
- Fgf18 (fibroblast growth factor 18): (TS24, RNA in situ) PMID:11900978
- Fgf2 (fibroblast growth factor 2): (TS24, immunohistochemistry) PMID:9310332
- Fgf20 (fibroblast growth factor 20): (TS25, RNA in situ) PMID:11900978
- Fgfr1 (fibroblast growth factor receptor 1): (TS26, RNA in situ) PMID:10704861; (TS24, RNA in situ) PMID:10572038; 1 more
- Fgfr2 (fibroblast growth factor receptor 2): (TS25, RNA in situ) PMID:9310332; (TS25, RNA in situ) PMID:11274405; 5 more
- Fgfr3 (fibroblast growth factor receptor 3): (TS24, RNA in situ) PMID:10572038; (TS24, RNA in situ) PMID:10704861; 1 more
- Frem1 (Fras1 related extracellular matrix protein 1): (TS27, immunohistochemistry) PMID:21931569
- Hdac5 (histone deacetylase 5): (TS25, RNA in situ) PMID:15990875
- Ibsp (integrin binding sialoprotein): (TS25, RNA in situ) PMID:10467942; (TS25, RNA in situ) PMID:19489959; 3 more
- Igf1 (insulin-like growth factor 1): (TS26, RT-PCR) PMID:31397024
- Igf1r (insulin-like growth factor I receptor): (TS26, RT-PCR) PMID:31397024
- Itgal (integrin alpha L): (TS26, RT-PCR) PMID:31397024
- Itm2a (integral membrane protein 2A): (TS26, RT-PCR) PMID:31397024
- Jkamp (JNK1/MAPK8-associated membrane protein): (TS26, RT-PCR) PMID:31397024
- Kazald1 (Kazal-type serine peptidase inhibitor domain 1): (TS24, RNA in situ) PMID:15261838; (TS25, RNA in situ) PMID:15261838
- Kmt2d (lysine (K)-specific methyltransferase 2D): (TS26, RNA in situ) PMID:31228576; (TS28, RNA in situ) PMID:31228576
- Mc1r (melanocortin 1 receptor): (TS25, RNA in situ) PMID:29316344
- Mir1247 (microRNA 1247): (TS26, RT-PCR) PMID:31397024
- Mir153 (microRNA 153): (TS26, RT-PCR) PMID:31397024
- Mir3059 (microRNA 3059): (TS26, RT-PCR) PMID:31397024
- Mir3062 (microRNA 3062): (TS26, RT-PCR) PMID:31397024
- Mir346 (microRNA 346): (TS26, RT-PCR) PMID:31397024
- Mir431 (microRNA 431): (TS26, RT-PCR) PMID:31397024
- Mir434 (microRNA 434): (TS26, RT-PCR) PMID:31397024
- Mir673 (microRNA 673): (TS26, RT-PCR) PMID:31397024
- Mir92-1 (microRNA 92-1): (TS26, RT-PCR) PMID:31397024
- Mir92-2 (microRNA 92-2): (TS26, RT-PCR) PMID:31397024
- Mmp13 (matrix metallopeptidase 13): (TS25, immunohistochemistry) PMID:16636074
- Npnt (nephronectin): (TS26, RNA in situ) PMID:32640236
- Ptk2 (PTK2 protein tyrosine kinase 2): (TS26, RT-PCR) PMID:31397024
- Runx2 (runt related transcription factor 2): (TS25, immunohistochemistry) PMID:16636074; (TS25, immunohistochemistry) PMID:30660360; 6 more
- Smoc1 (SPARC related modular calcium binding 1): (TS26, RT-PCR) PMID:31397024
- Sparc (secreted acidic cysteine rich glycoprotein): (TS24, RNA in situ) PMID:10572038
- Spp1 (secreted phosphoprotein 1): (TS25, RNA in situ) PMID:9310332; (TS25, RNA in situ) PMID:11900978; 5 more
- Stc1 (stanniocalcin 1): (TS24, immunohistochemistry) PMID:11897801
- Tcf12 (transcription factor 12): (TS28, RNA in situ) PMID:34878091
- Tnn (tenascin N): (TS24, RNA in situ) PMID:19489959; (TS26, RT-PCR) PMID:31397024; 1 more
- Top2a (topoisomerase (DNA) II alpha): (TS26, RNA in situ) PMID:32640236
- Twist1 (twist basic helix-loop-helix transcription factor 1): (TS24, RNA in situ) PMID:10704861
- Zic1 (zinc finger protein of the cerebellum 1): (TS24, RNA in situ) PMID:31351040; (TS26, RNA in situ) PMID:31351040
